Organism: Homo sapiens
Source: Harmonizome dataset HMDB Metabolites of Enzymes
Set type: metabolite
Association: protein-metabolite associations by manual literature curation
Measurement: association by literature curation

Genes (34):
- CPT1B (carnitine palmitoyltransferase 1B)
- APOA5 (apolipoprotein A5)
- CD36 (CD36 molecule (CD36 blood group))
- MOGAT2 (monoacylglycerol O-acyltransferase 2)
- P4HB (prolyl 4-hydroxylase subunit beta)
- DGAT1 (diacylglycerol O-acyltransferase 1)
- LIPA (lipase A, lysosomal acid type)
- MOGAT1 (monoacylglycerol O-acyltransferase 1)
- APOB (apolipoprotein B)
- CPT1A (carnitine palmitoyltransferase 1A)
- PNLIPRP1 (pancreatic lipase related protein 1)
- CETP (cholesteryl ester transfer protein)
- MGLL (monoglyceride lipase)
- LIPG (lipase G, endothelial type)
- PNLIPRP2 (pancreatic lipase related protein 2 (gene/pseudogene))
- CPT2 (carnitine palmitoyltransferase 2)
- APOE (apolipoprotein E)
- APOA1 (apolipoprotein A1)
- DGAT2 (diacylglycerol O-acyltransferase 2)
- PNLIP (pancreatic lipase)
- CEL (carboxyl ester lipase)
- LIPE (lipase E, hormone sensitive type)
- PNPLA3 (patatin like domain 3, 1-acylglycerol-3-phosphate O-acyltransferase)
- APOA4 (apolipoprotein A4)
- APOC3 (apolipoprotein C3)
- CES1 (carboxylesterase 1)
- MOGAT3 (monoacylglycerol O-acyltransferase 3)
- PNPLA4 (patatin like domain 4, phospholipase and triacylglycerol lipase)
- PLB1 (phospholipase B1)
- SLC27A1 (solute carrier family 27 member 1)
- MTTP (microsomal triglyceride transfer protein)
- LIPF (lipase F, gastric type)
- LIPC (lipase C, hepatic type)
- LPL (lipoprotein lipase)

Gene set: TG(18:2(9Z,12Z)/22:4(7Z,10Z,13Z,16Z)/20:2n6)
Link: http://www.hmdb.ca/metabolites/HMDB52713
